somatodendritic compartment
Homo sapiens, Gene Ontology annotations

The region of a neuron that includes the cell body (cell soma) and dendrite(s), but excludes the axon.

Identifier: GO:0036477
Parent terms: is a cellular anatomical structure
Child terms with annotated genes: neuronal cell body (482); dendritic tree (630)
Aspect: cellular component
Further genes annotated only to more specific terms: 837
Evidence codes: IDA direct assay; IEA electronic annotation; IMP mutant phenotype; ISS sequence or structural similarity; TAS traceable author statement

Genes annotated directly (5):
- JAM2 (junctional adhesion molecule 2): located in, ISS
- MAP1B (microtubule associated protein 1B): located in, ISS (part of neocortex; part of CA4 field of hippocampus; part of Ammon's horn; part of hippocampal pyramidal neuron); IEA
- MAPT (microtubule associated protein tau): located in, IMP (part of hippocampal pyramidal neuron) PMID:20655099; TAS (part of neuron; part of brain) PMID:28386764
- RAB5A (RAB5A, member RAS oncogene family): located in, IDA (part of hippocampal neuron) PMID:16141272
- STX4 (syntaxin 4): located in, IDA PMID:20434989

Genes annotated directly: located in, IEA (8):
- HCN1 (hyperpolarization activated cyclic nucleotide gated potassium channel 1)
- SNAP25 (synaptosome associated protein 25)
- CACNG4 (calcium voltage-gated channel auxiliary subunit gamma 4)
- CACNG2 (calcium voltage-gated channel auxiliary subunit gamma 2)
- HCN2 (hyperpolarization activated cyclic nucleotide gated potassium and sodium channel 2)
- LDLR (low density lipoprotein receptor)
- SYT4 (synaptotagmin 4)
- GRID2 (glutamate ionotropic receptor delta type subunit 2)

Genes annotated directly: located in, ISS; IEA (4):
NSG1, SLC4A10, CACNG3, TMEM108
